Organism: Homo sapiens
Source: MSigDB 2026.2.Hs, GO cellular component

Members (31):
- ALG5 (ALG5 dolichyl-phosphate beta-glucosyltransferase)
- SSR4 (signal sequence receptor subunit 4)
- PLOD2 (procollagen-lysine,2-oxoglutarate 5-dioxygenase 2)
- RPS29 (ribosomal protein S29)
- PIGA (phosphatidylinositol glycan anchor biosynthesis class A)
- SUCO (SUN domain containing ossification factor)
- MACO1 (macoilin 1)
- EPM2A (EPM2A glucan phosphatase, laforin)
- UBA1 (ubiquitin like modifier activating enzyme 1)
- GNRH1 (gonadotropin releasing hormone 1)
- TMEM97 (transmembrane protein 97)
- RPL27 (ribosomal protein L27)
- SRPRB (SRP receptor subunit beta)
- PI4KB (phosphatidylinositol 4-kinase beta)
- CCDC47 (coiled-coil domain containing 47)
- ZC3H12A (zinc finger CCCH-type containing 12A)
- SRPRA (SRP receptor subunit alpha)
- SSR2 (signal sequence receptor subunit 2)
- SEC61G (SEC61 translocon subunit gamma)
- RPS26 (ribosomal protein S26)
- SEC61A1 (SEC61 translocon subunit alpha 1)
- SSR3 (signal sequence receptor subunit 3)
- PLOD1 (procollagen-lysine,2-oxoglutarate 5-dioxygenase 1)
- RP9 (RP9 pre-mRNA splicing factor)
- SSR1 (signal sequence receptor subunit 1)
- SEC61A2 (SEC61 translocon subunit alpha 2)
- SRP9 (signal recognition particle 9)
- SEC63 (SEC63 protein translocation regulator)
- SEC61B (SEC61 translocon subunit beta)
- ARL6IP1 (ARL6 interacting reticulophagy regulator 1)
- RPS28 (ribosomal protein S28)

Gene set: GOCC_ROUGH_ENDOPLASMIC_RETICULUM_MEMBRANE
rough endoplasmic reticulum membrane
Exact source: GO:0030867
